Organism: Homo sapiens
Source: miEAA, miRTarBase mature

microRNAs (3):
hsa-miR-770-5p, hsa-miR-1226-3p, hsa-miR-17-5p

microRNA set: ERCC2
